Organism: Xenopus laevis
Source: Gene Ontology annotations
Aspect: biological process
Evidence codes: IEA electronic annotation

Genes annotated directly (2):
- fbxl5.L (F-box and leucine-rich repeat protein 5 L homeolog): acts upstream of or within, IEA
- fxn.L (frataxin L homeolog): acts upstream of or within, IEA

Further genes annotated to more specific terms (63):
- app.L (amyloid beta precursor protein L homeolog)
- atp13a2.L (ATPase cation transporting 13A2 L homeolog)
- atp1a1.L (ATPase Na+/K+ transporting subunit alpha 1 L homeolog)
- atp1b1.S (ATPase Na+/K+ transporting subunit beta 1 S homeolog)
- atp2c1.L (ATPase, Ca++ transporting, type 2C, member 1 L homeolog)
- atp2c1.S (ATPase, Ca++ transporting, type 2C, member 1 S homeolog)
- bola2B.L (bolA family member 2B L homeolog)
- calb1.L (calbindin 1 L homeolog)
- calb1.S (calbindin 1 S homeolog)
- casr.S (calcium-sensing receptor S homeolog)
- ccdc47.L (coiled-coil domain containing 47 L homeolog)
- ccdc47.S (coiled-coil domain containing 47 S homeolog)
- cd40.L (CD40 molecule, TNF receptor superfamily member 5 L homeolog)
- cd40.S (CD40 molecule, TNF receptor superfamily member 5 S homeolog)
- cnnm1.L (cyclin and CBS domain divalent metal cation transport mediator 1 L homeolog)
- cnnm2.L (cyclin and CBS domain divalent metal cation transport mediator 2 L homeolog)
- cnnm2.S (cyclin and CBS domain divalent metal cation transport mediator 2 homeolog S)
- cnnm4.L (cyclin and CBS domain divalent metal cation transport mediator 4 L homeolog)
- commd1.L (copper metabolism domain containing 1 L homeolog)
- cybrd1.L (cytochrome b reductase 1 L homeolog)
- fth1.2.L (ferritin, heavy polypeptide 1, gene 2 L homeolog)
- fth1.L (ferritin, heavy polypeptide 1, gene 1 L homeolog)
- fth1.S (ferritin, heavy polypeptide 1, gene 1 S homeolog)
- fthi.S (ferritin heavy chain 1 S homeolog)
- gcm2.S (glial cells missing homolog 2 S homeolog)
- hamp2.L (hepcidin antimicrobial peptide 2 L homeolog)
- ireb2.L (iron responsive element binding protein 2 L homeolog)
- kcnk16.L (potassium channel, two pore domain subfamily K, member 16 L homeolog)
- letm1.L (leucine zipper-EF-hand containing transmembrane protein 1 L homeolog)
- letm1.S (leucine zipper-EF-hand containing transmembrane protein 1 S homeolog)
- mcu.L (mitochondrial calcium uniporter L homeolog)
- mcu.S (mitochondrial calcium uniporter S homeolog)
- mcub.L (mitochondrial calcium uniporter dominant negative beta subunit L homeolog)
- mcub.S (mitochondrial calcium uniporter dominant negative beta subunit S homeolog)
- MGC76132.L (Ferritin, lower subunit (Ferritin L) L homeolog)
- ncoa4.L (nuclear receptor coactivator 4 L homeolog)
- ncoa4.S (nuclear receptor coactivator 4 S homeolog)
- pdzd8.S (PDZ domain containing 8 S homeolog)
- rgn.L (regucalcin L homeolog)
- ryr1.L (ryanodine receptor 1 (skeletal) L homeolog)
- ryr3.L (ryanodine receptor 3 L homeolog)
- scara5.S (scavenger receptor class A member 5 S homeolog)
- scnn1a.L (sodium channel, non voltage gated 1 alpha subunit L homeolog)
- scnn1b.L (sodium channel, non voltage gated 1 beta subunit L homeolog)
- scnn1g.L (sodium channel, non voltage gated 1 gamma subunit L homeolog)
- sco2.S (synthesis of cytochrome C oxidase 2 S homeolog)
- slc30a5.L (solute carrier family 30 (zinc transporter), member 5 L homeolog)
- slc30a5.S (solute carrier family 30 (zinc transporter), member 5 S homeolog)
- slc30a7.L (solute carrier family 30 (zinc transporter), member 7 L homeolog)
- slc30a7.S (solute carrier family 30 (zinc transporter), member 7 S homeolog)
- slc30a9.S (solute carrier family 30 (zinc transporter), member 9 S homeolog)
- slc39a9.L (solute carrier family 39 member 9 L homeolog)
- slc39a9.S (solute carrier family 39 member 9 S homeolog)
- smdt1.L (single-pass membrane protein with aspartate-rich tail 1 L homeolog)
- smdt1.S (single-pass membrane protein with aspartate-rich tail 1 S homeolog)
- stim2.S (stromal interaction molecule 2 S homeolog)
- tfrc.L (transferrin receptor L homeolog)
- tfrc.S (transferrin receptor S homeolog)
- tmco1.S (transmembrane and coiled-coil domains 1 S homeolog)
- tnfrsf11a.L (tumor necrosis factor receptor superfamily member 11a L homeolog)
- wfs1.L (Wolfram syndrome 1 (wolframin) L homeolog)
- wfs1.S (Wolfram syndrome 1 (wolframin) S homeolog)
- xpr1.L (xenotropic and polytropic retrovirus receptor 1 L homeolog)

GO term: inorganic ion homeostasis
Any process involved in the maintenance of an internal steady state of inorganic ions within an organism or cell.
Identifier: GO:0098771
Parent terms: is a chemical homeostasis
Child terms with annotated genes: intracellular iron ion homeostasis (15); intracellular zinc ion homeostasis (8); magnesium ion homeostasis (4); phosphate ion homeostasis (2); copper ion homeostasis (3); calcium ion homeostasis (28); potassium ion homeostasis (2); sodium ion homeostasis (5); multicellular organismal-level iron ion homeostasis (1)
